Organism: Homo sapiens
Source: ChEA3, Enrichr query co-occurrence library
Content: the 300 genes that most often appear with the factor in gene lists submitted for enrichment analysis

Co-occurring genes (296):
EGR1, NCOA3, TXNIP, PXDN, BHLHE40, ZNF83, CTDSP2, HOOK2, SGK1, ITM2C, LUC7L3, CXCR4, AURKB, OGT, SMIM29, PDPK1, DDR2, COLEC11, ZNF91, TRAF3, CTSB, HNRNPU, DDIT4, JUN, ID2,
FOS, ZNF331, RGS2, LRIG1, PRNP, FANCA, ITGA6, KLF6, GPNMB, NIBAN1, SERPINB8, ZNF559, IFI16, PKN1, GNPDA1, PIK3R1, DDX17, GBP2, TIMP1, DPYSL2, DUSP6, PNISR, MAP4K4, TPP1, NKTR,
LGALS3, DNPEP, CLK4, ZNF700, ADD3, ETS1, TGFBI, VEGFA, VIM, DMTF1, WSB1, PGF, FDFT1, RSRP1, MRPS7, DUSP12, LGALS1, RBM5, IER3, TP53INP1, GBP3, KLF4, GOLGA8A, THBS1, SLC38A1,
EPRS1, HECA, PRKCSH, ANTXR2, POLR1B, PRKACB, PCDHB16, MYCBP2, AHSA2P, IRF1, CD68, CD44, TUBA1A, MCM2, FYN, KLF10, CELSR1, LAMB1, RESF1, POLR1G, SPARC, DDX5, GOLGA8B, ID3, INSIG1,
DLEC1, TNFAIP3, KLHL24, ANXA1, HIF1A, DLGAP5, CIRBP, BTG2, PFKFB3, CCND1, ZNF875, CDKN1A, OGA, HMGCS1, TCF7L2, MLF2, CORO1A, LDLR, SATB1, ZNF160, ID1, POLR2D, ZFP36, MRPS12, ARGLU1,
LTBP1, ABCA1, ARRDC3, AHNAK, TGFBR3, IFITM3, JUP, EIF4A2, CYP1B1, UCP2, ZBTB4, MYC, RBM39, MRTFA, CXCL10, HNRNPA2B1, ADM, CRISPLD2, SLC7A5, SLC25A37, SLC38A2, TIMP2, LENG8, NAMPT, LMO7,
NEURL1, TIA1, PDCD4, ATF3, PMAIP1, TMT1A, PLPPR3, STAT1, SLC20A1, MAFB, ANXA2, ITGB2, GSAP, TSC22D3, KHDC4, ZNF302, HHAT, BTG1, BASP1, LMNB1, S100A10, KNTC1, IFITM2, RBM6, SOX4,
IFI6, SRSF6, IGFBP3, SRCAP, CCN2, JUNB, SERPINE2, PARP12, CAPRIN2, ATM, CCL5, GALC, NFKBIA, NDRG1, FAM13B, PIEZO1, CTSC, IRF7, XBP1P1, CD83, NEAT1, IVNS1ABP, FNDC3B, XAF1, CDK5RAP3,
VCAN, BNIP3L, CEMIP2, LCOR, IGFBP4, ITPKB, RORA, LGALS13, HMGB2, MYH9, HSPA1A, NFIB, ACSL1, ALCAM, FEM1C, MALAT1, LYZ, IFI44, ITGB1, BIRC3, HSPA8, GADD45B, CREB5, SLC44A2, PPP1R15A,
B2M, TNC, ANK3, CLU, NFKBIZ, LUC7L, CFLAR, SULF2, TSC1, NR4A2, CPNE1, SRSF11, BMAL1, MYADM, CPAP, IFIT3, ENOSF1, DHX15, TRAF5, CPA4, CCNL2, NLRC5, TAGLN, IL6ST, DUSP5,
IFI44L, CCNT2, RALGDS, ANXA3, MAT2A, COL1A1, MX1, TLE4, KIF11, ACTA2, S100A4, ZNF292, DHRS3, SLC2A3, NAV2, ANKRD10, NLRP4, ZNF426, SMC4, ITPR1, CTSH, EVL, MCM6, FN1, STK39,
GBP1, N4BP2L2, EFNB2, IER2, GCH1, IL7R, NREP, NR3C1, ARL4C, HOOK1, IGF2BP3, IFITM1, BTAF1, PIGU, PLPP3, DDOST, CD164, EEF2, ACSL5, ATOSA, CD55

Transcription factor: ZNF266 (zinc finger protein 266)
